Organism: Homo sapiens
Source: Gene Ontology annotations
Aspect: molecular function
Evidence codes: EXP inferred from experiment; IDA direct assay; IEA electronic annotation; NAS non-traceable author statement

Genes annotated directly (3):
- B4GALT1 (beta-1,4-galactosyltransferase 1): enables, EXP PMID:11419947; EXP PMID:16157350; IDA PMID:33805; EXP PMID:806951; 1 more
- B4GALT2 (beta-1,4-galactosyltransferase 2): enables, EXP PMID:9405390; IEA
- LALBA (lactalbumin alpha): enables, IEA

Complexes and other annotated entities (1):
- Lactose synthase complex: enables, NAS PMID:34125364

GO term: lactose synthase activity
Catalysis of the reaction: UDP-galactose + D-glucose = UDP + lactose.
Identifier: GO:0004461
Parent terms: is a UDP-galactosyltransferase activity
